Organism: Rattus norvegicus
Source: miEAA, miRBase Seed family mature

microRNAs (1):
rno-miR-874-5p

microRNA set: GGCCCCA
